# regulation of developmental pigmentation

Organism: Homo sapiens
Source: Harmonizome dataset GO Biological Process Annotations
Set type: biological process
Association: gene-biological process associations from curated gene annotations
Measurement: association by literature curation

Any process that modulates the frequency, rate or extent of the developmental process that results in the deposition of coloring matter in an organism. (Gene Ontology, GO_0048070)

Genes (17):
HPS4, BAX, VPS33A, SPNS2, EDN3, KIT, BCL2, KITLG, ADAMTS20, ZEB2, IHH, ADAMTS9, BCL2L11, BLOC1S6, GNA11, GNAQ, BLOC1S5

Link: http://amigo.geneontology.org/amigo/term/GO:0048070
